# Zfp449 (zinc finger protein 449)

Organism: Mus musculus
Source: TFLink, small- and large-scale evidence

Targets (1001):
Ears2, Nedd8, Sardh, Gm5444, Add3, Hspb8, Fam53a, Ikzf5, Plpbp, Nck1, Hes6, Zfp367, Wdr1, Dgkd, Cep97, Mgat4b, Prn, Vegfb, Mybpc3, Rfx1, Atg16l1, Zfp142, Pkm, Elac2, Uri1,
Cul5, Orm3, Synpo, Rapsn, Slc35e2, Lrrc27, Shroom3, Hyal2, Acacb, Noct, Slc25a19, Ccny, Fbh1, Pabpc4, Esrrb, Tbc1d2, Camk2a, Abtb1, Nceh1, Sesn3, Aftph, Zfp36l2, Cttn, Rpl15, Prrg2,
Kdm4b, P4ha2, Sned1, Ndufb5, Maf1, Cdkl3, Nup58, Adck5, Pxn, Fyn, Qtgal, Kmt2a, Mtmr6, Stat5a, Tsr3, Hspb6, Pex6, Alkbh5, Timm10, Timcc, Stam, Tlcd1, Ggct, Tmem183a, Pgs1,
Mrps25, Rmc1, Txndc11, Tle1, Trib2, Ntmt1, Gpr155, Fkbp4, Eapp, Kcnj2, Cbx8, Lamb1, Afg1l, Pam, Fbxw7, Pcm1, Ddit4, Tmem266, Dnajc16, Hsp90ab1, Pdlim5, Mrpl43, Fbxo36, Znhit1, Slc25a39,
Tst, Tor1aip1, Wdfy1, Pdcl3, Rdh5, Trim54, Birc6, Tcf4, Dnajb4, Tmem94, Hnrnpk, Ctu1, Gm21992, Cipc, Txndc17, Hnrnpl, Set, Hdac5, Prkca, Ech1, Pcid2, Bahcc1, Mphosph10, Polr3a, Eci1,
Rundc1, Dhx35, Plk3, Edrf1, Gbe1, Mettl25, Asph, Selenok, Gramd4, Ncs1, Cish, Tnfrsf21, Frmd4a, Phip, Gstm1, Lrba, Moap1, Dlgap4, Cd99l2, Lonp1, Oxsr1, Entpd5, Ccdc171, Hmgb1, Flywch1,
Ppp3ca, Rxylt1, Mapda, Ca14, 3110001I22Rik, Tcea3, Cox5b, Zbtb40, Ldha, Bcs1l, Prune2, Nxn, Sugp2, Slc50a1, Mlec, Ap3s2, Snx16, Cops4, Psma1, Erp44, Mvk, Dhcr7, Ssbp2, Smg6, Fhl2,
Pold3, Cep152, Slc27a1, Sh2b1, Vhl, Usp31, Ddi2, Emsy, Serinc1, Fdxacb1, Gm28043, Hypk, Cep95, Acrv1, Cdk4, Coro6, Fam32a, Hycc2, Amotl2, Tnfaip8, Smad3, Ifngr1, Mrpl49, Ctsd, Gm9955,
Vapb, Cgrrf1, Ldhb, Sertad2, Mtmr3, Acaa1a, Smg1, Asxl2, Rnf31, Mob2, Cab39l, Ccnl1, Ube2g1, Nop14, Cox6a2, Gata4, Ubtd2, Dcaf11, Dbp, Ro60, Tgfbr3, Gpsm1, Api5, Eml4, Bfar,
Naa40, Phka1, Stard3, Rcan2, Ankrd9, Bmpr1b, Rbm20, Ric8b, Gnptg, Robo2, Nutf2, Gtf2h5, Mob1b, Emc2, Setd1a, Tbc1d14, Uspl1, Unc50, Fbxl20, Adprs, Pcsk5, Tgfbr1, Tmem170b, Stoml2, Trp53bp1,
Scgb1c1, Exo5, Nkain1, Cuta, Ppp1r13b, Zng1, P2rx4, Ndufs6, Ppp2r5a, Napepld, Kcnk3, Tmem65, Smyd1, Dip2c, Habp4, Ndufa12, Slc39a14, Stc2, Arv1, Pet117, A530016L24Rik, Mrpl2, Top3b, Trmt112, Rnf139,
Atp6ap1, Ndufa5, Clptm1, Adora1, Myom2, Htra2, Cd36, Fau, Prdx5, Klc4, Odad3, Gfod1, Nt5e, Ralgps2, Vdac2, Arid1a, Dusp1, Mybpc2, Gdi2, Abca2, Snip1, Ccdc47, Dusp7, Ogdh, Nubpl,
Odad4, Thbs3, Trap1, Armh3, Adprhl1, Hnrnpa0, Gpn1, Acaa2, Ak1, Pmm1, Svil, Mcee, Otud1, Magi3, Hjv, Mov10l1, Wdr19, Utp18, Thrap3, Uqcc1, Iffo1, Aacs, Slc25a5, Mertk, Aamdc,
Mylk3, Psme2, Ank, Gm2a, Med31, Gmpr2, Abra, Dusp18, Unc5b, Trabd, Mrpl44, Peak1, Tnni3, Rnf13, Zfp106, Qki, Prkag3, Tacc3, Zcchc2, Acsl1, Zbtb7a, Ltbp4, Mb, Invs, Dhrs7,
Zfp207, Pvr, Fxyd1, Dnajc15, Atn1, Jade1, Proser1, Plbd1, Xpo6, Actb, Btbd2, Pik3cb, Ces1d, Dolk, Ralgapb, Cfap300, Elmod3, Samm50, Zfp446, Fn3krp, Fam131a, Siah1a, Tmed2, Rbis, Hspb2,
Fubp1, Spata2, Bbs10, Erc1, Lactb, Ndufv3, Bod1l, Obsl1, Mrps26, Ipo11, Oxnad1, Ttc13, Cenpc1, Dcp1a, Pop7, Rbm27, Tars3, Cep85, Pum2, Caprin1, Ppil1, Slc35f6, Idh1, Mxd4, Fbxo46,
Plcxd2, Tmem120b, Slc66a3, Polr1a, Ntn1, Snrpd3, Zfp628, Actn2, Lrrc28, Asb15, Sar1a, Ap4m1, Apba1, Napa, Inf2, Capzb, Ankrd16, Lrrc3b, Tns3, Ndufc2, Arhgap35, Wiz, Nktr, Srrm2, Sptb,
Vamp4, Rbm48, Dcakd, Nr6a1, Tcta, Dimt1, Gga2, Slc9d1, Chd3, Rbm25, Pdhb, Mrpl47, Ppp1r12b, Ephx2, Katnb1, Myocd, Tpr, Adss1, Agpat3, Vps28, Golph3, Hspb7, Ints4, Mttp, Klhl26,
Hdgf, Znhit3, Phlda1, Garem1, Cdca3, Septin9, Slc25a36, Metap2, Tmem171, Klhl12, Txndc9, Pmp22, Rplp0, Irf2bp2, Tmem129, Cep41, Tnik, Ptcd1, Ap1m1, Gnb2, Ptpdc1, Aldh16a1, Ndufb3, Hdhd3, Acadsb,
Ice1, Rab3gap1, Lrrc42, Nsun6, Map4, Ahcyl2, Speg, Got1, Nup155, Igfals, Zfp128, Six5, Cnot8, Fhod3, Ism1, Odr4, Dph3, Mtfr1l, Rreb1, Lmod2, Popdc2, Mepce, Ncor2, Eif5b, Myom3,
Zdhhc7, Mcmbp, Clu, Mrnip, Glcci1, Kyat3, Plk2, Cdin1, Gsk3a, Ube2n, Cacng3, Spsb3, Rabgap1, Ube2i, Fxr2, Nr4a3, Slc39a9, Rptor, Asap1, Ampd3, Epo, Ankrd23, Paxx, Mtln, Sertad1,
Rcor2, Tmem11, Zfp148, Pbx1, Nectin2, Pjvk, Idi1, Gm9903, Zfp113, Rpn2, Irgq, Hmg20a, Dnajc11, Myo6, Gatd1, Ahcyl1, Clp1, Snupn, Bcorl1, Ate1, Plin4, Klhdc8b, Nup54, Sec14l1, Galt,
Dner, Mbtd1, Rpl3l, Twnk, Efhc1, Trp53rkb, Rsrc1, Dnali1, Ankrd50, Rnf123, Arhgap21, Haus8, Mef2c, Cox20, Atf7, Bach2, Kiaa0100, Nolc1, Rapgef2, Ttc39b, Wdr5b, Wdr4, Gm27029, Ndufa9, Casc3,
Tgm2, Arhgef12, Tpk1, Apobec2, Ikzf2, Orm2, Phf19, Cep290, Nudt9, Kdg4, Usp20, Ostm1, Strit1, Frs3, Klf4, Fbxl19, Tcea1, Rorb, Lmcd1, Scg2, Hibadh, Prdm4, Bsg, Ggps1, Rbpj,
Apbb1, Ccdc71, Fmc1, Gtpbp1, Samd1, Mtx3, Kdm4a, Fzd2, Ccdc59, Prmt2, Sharpin, Lrrc75b, Pih1d1, Wipi1, Pdk4, Xrcc1, Rwdd1, Hes1, Ctps1, Phactr4, Fitm2, Ptcd3, Vac14, Cul9, Osbpl8,
Ptges3l, Cbr2, Drc8, Alpk2, Lipt1, Smpd3, Rbsn, Cpsf4, Usp30, Lyset, Limch1, Supt5, Gapdh, Pgm2l1, Sh3bp5, Foxp4, Blcap, Etfb, Parm1, Wdfy2, Bloc1s1, Ubfd1, Ppm1a, Esco2, Ino80,
Rnf8, Pnrc1, Cep131, Arhgap23, Pygo2, Tsc1, Rpl13a, Abcg2, Plaat3, Ezh2, Ddx59, Erh, 4930524J08Rik, Psmd13, Epc1, Alg11, Gtf2h3, Zfp777, Ddit3, Fosl2, Ankzf1, Pla2g5, Mmab, Ttc9c, Pdp1,
Lrrc52, Uchl5, Arid4b, Atg2a, Ube2b, Txn1, Castor2, Ciao2b, Baiap2l1, Pank3, Thoc6, Pitpna, Bbof1, Mrtfa, Etfa, Plekha7, Thg1l, Arhgef19, Snd1, Radil, Czib, Arfgap2, Hnrnpd, Ndufaf3, Fam220a,
Scaf11, Vpreb1a, Adamts3, Ccdc150, Prkag1, Nucks1, Vps13d, Esyt2, Rmi1, Nr1d1, Pum3, Sgo2, Dele1, Tpst2, Mad1l1, Schip1, Xpo1, Ndufab1, Por, Lrrc10, Mettl18, Polr1f, Atxn7l1, Mpst, Tecrl,
Mtx1, Plec, Nmrk2, Tfcp2l1, Rbm14, Zfp710, Pcgf5, Rps27l, 4933427D14Rik, Wipf2, Ppm1h, Zfyve19, A730061H03Rik, Nkiras1, Trmt10b, Atox1, Rrad, Opn1sw, Il15ra, Plod3, Ywhaq, Dnaaf5, Atp6v0d1, Sirt3, Uggt1,
Fry, Kat14, Rilp, Serac1, Kctd3, Suco, Smu1, Phf1, Ndufa10, Scube2, Clcc1, Syne1, Atp5mc3, Rassf1, Prnp, Zfp975, Grk4, Mindy2, Prkar1b, Meak7, Cdk20, Stn1, Retsat, Raf1, Mcm7,
Zfp458, Xab2, Cacng2, Des, Mrpl1, Wars1, Cox5b-ps, Pfkfb4, Ciz1, Ift74, Mbip, Phyhd1, Uck1, Prkra, Coa5, Afg3l2, Ap1g1, Arf6, Pet100, Cope, Zfp62, Tns1, Klhdc7a, Aebp2, Cacnb2,
Tfeb, Man1c1, Apba3, Slc9a5, Rap1gap2, Ankrd39, Abhd11, Dnaja4, Orai1, Slc38a3, Pex1, Tbl2, Scaf8, Setdb2, Tpm1, Sorbs2, Mcfd2, Dpy30, Shld1, Kmt5a, Dazap1, P3h1, Nubp2, Asb2, Nup188,
Bicd2, Srsf6, Ctbp1, Gins4, Dbi, Rbm38, Gm10778, Polr3e, Urgcp, Prdx3, Pdha1, Nuak1, Tbc1d9b, Igfbp4, Fchsd2, Ago1, Irx3, Rangap1, Cul4a, Hcfc1r1, Washc2, Rps21, Tnnt2, Zbtb37, Calr,
Proser3, Sh3gl1, Prickle3, Nub1, Plxnd1, Ccdc85c, Tial1, Anapc16, Dgkz, Pip5k1c, Amigo3, Ctsb, Ubr2, Lamc1, Sigmar1, Pigg, Lipe, Nt5m, Zbtb20, Nol11, Vps72, Banp, St6galnac6, Ift25, Specc1,
Mphosph6, AA474408, Usp5, Azin1, Cox8b, Atp5mf, Ell, Rab11fip2, Mapk1, Tmtc3, 2310057M21Rik, Nectin3, Ppp6c, Atosb, Psmd12, Ube2e2, Etl4, Rab40c, Il11ra1, Tent4b, Katnip, Dnajc17, Ptgs1, Stt3a, Gamt,
Cul2, Nat10, Mafa, Grn, Ankrd10, Klf13, Atg9a, Taok3, Lcn5, Ddx42, Scaf1, Prkcsh, Aup1, Nosip, Serbp1, Arpc5l, Gm28047, Gtf3c6, Twf2, Jak1, Myo9b, Dhx36, Rnf44, Wbp4, Myl3,
Trpm7, Ubap2, Mrps18a, Arl5b, Atp7b, Atg101, Rnf24, Pias4, Bhlhe40, Cbr4, Mars1, Zcwpw1, Nhlrc3, Mesd, Gstz1, Slc43a2, Eif2b1, Poc5, Trim63, Lgr6, Tab1, 6030469F06Rik, Ddx49, Ptbp1, Pdia5,
Hhatl, Otof, Ifrd1, Arl14ep, Appl2, Rtl5, Rhoa, Gnao1, Atp8a1, Clptm1l, Gfus, Nexn, Fem1b, Tbl1xr1, Tmem64, Frmd6, Zfp384, Tubgcp5, Hemk2, Slc39a13, Rae1, Hmcn1, Ehd1, Dedd, Pinlyp,
Lmbrd1, Inpp5e, Btrc, Oplah, Capn5, Chchd1, Rex1bd, Fhod1, Tomm6, Tcof1, Cdk2ap1, Hs6st1, Commd5, Itgb3bp, Gucd1, Trmt10a, Lsm11, Wdr25, Trip12, Uckl1, Rpl5, Prdm9, Ube2d3, Akt2, Rsf1,
Gatad2a
